# abnormal ceramide level

Organism: Mus musculus (genes given as human orthologs)
Source: Harmonizome dataset MPO Gene-Phenotype Associations
Set type: phenotype
Association: gene-phenotype associations from phenotyping studies of knockout mice
Measurement: association by various assays depending on phenotype

Genes (7):
ASAH1 CERS6 DEGS1 ELOVL1 HPRT1 SGPP1 SMPD1

Link: http://www.informatics.jax.org/searches/Phat.cgi?id=MP:0012232
